Organism: Mus musculus
Source: miEAA, GO Annotations indirect mature

microRNAs (27):
- mmu-miR-124-3p
- mmu-miR-466d-3p
- mmu-miR-343
- mmu-miR-327
- mmu-miR-19b-3p
- mmu-miR-539-5p
- mmu-miR-541-5p
- mmu-miR-7b-5p
- mmu-miR-190a-5p
- mmu-miR-223-3p
- mmu-miR-200b-3p
- mmu-miR-362-5p
- mmu-miR-181a-5p
- mmu-miR-34b-5p
- mmu-miR-340-5p
- mmu-miR-706
- mmu-miR-30e-5p
- mmu-miR-200a-3p
- mmu-miR-425-5p
- mmu-miR-301b-3p
- mmu-miR-149-5p
- mmu-miR-466a-3p
- mmu-miR-136-5p
- mmu-let-7b-5p
- mmu-miR-15a-5p
- mmu-miR-24-3p
- mmu-miR-758-3p

microRNA set: transmission of nerve impulse (GO:0019226)
